GO term: positive regulation of sensory perception of pain
Species: Rattus norvegicus
Database: Gene Ontology annotations
Description: Any process that activates or increases the frequency, rate or extent of sensory perception of pain.
Identifier: GO:1904058
Synonyms: positive regulation of nociception; up regulation of nociception; up regulation of sensory perception of pain; up-regulation of nociception; up-regulation of sensory perception of pain; upregulation of nociception
Parent terms: is a positive regulation of nervous system process; is a regulation of sensory perception of pain
Regulates: positively regulates sensory perception of pain
Aspect: biological process
Evidence codes: IBA biological aspect of ancestor; IDA direct assay; IEA electronic annotation; IMP mutant phenotype; ISO sequence orthology

Genes annotated directly (7):
- Atpsckmt (ATP synthase c subunit lysine N-methyltransferase): involved in, IBA; IEA; ISO
- C3 (complement C3): involved in, IMP PMID:29695418
- Grm5 (glutamate metabotropic receptor 5): involved in, IMP PMID:24296320
- Nmu (neuromedin U): involved in, IDA PMID:12890516
- Tac1 (tachykinin, precursor 1): involved in, ISO
- Tac4 (tachykinin precursor 4): involved in, ISO
- Trpv1 (transient receptor potential cation channel, subfamily V, member 1): involved in, IMP PMID:17045702
